RNASEH2A
Homo sapiens, Harmonizome dataset Pathway Commons Protein-Protein Interactions

ribonuclease H2, subunit A. The protein encoded by this gene is a component of the heterotrimeric type II ribonuclease H enzyme (RNAseH2). RNAseH2 is the major source of ribonuclease H activity in mammalian cells and endonucleolytically cleaves ribonucleotides. It is predicted to remove Okazaki fragment RNA primers during lagging strand DNA synthesis and to excise single ribonucleotides from DNA-DNA duplexes. Mutations in this gene cause Aicardi-Goutieres Syndrome (AGS), a an autosomal recessive neurological disorder characterized by progressive microcephaly and psychomotor retardation, intracranial calcifications, elevated levels of interferon-alpha and white blood cells in the cerebrospinal fluid.[provided by RefSeq, Aug 2009] (NCBI Entrez Gene Database, 10535)

Link: http://www.ncbi.nlm.nih.gov/gene/10535
Set type: interacting protein
Association: protein-protein associations from low-throughput or high-throughput protein-protein interaction data
Measurement: association by data aggregation

Genes (8):
- IPO7 (importin 7)
- ITSN1 (intersectin 1)
- NDOR1 (NADPH dependent diflavin oxidoreductase 1)
- RNASEH2B (ribonuclease H2 subunit B)
- RNASEH2C (ribonuclease H2 subunit C)
- TAF1 (TATA-box binding protein associated factor 1)
- UBC (ubiquitin C)
- UGDH (UDP-glucose 6-dehydrogenase)
